# smooth endoplasmic reticulum membrane

Organism: Danio rerio
Source: Gene Ontology annotations
Aspect: cellular component
Evidence codes: IBA biological aspect of ancestor

The lipid bilayer surrounding the smooth endoplasmic reticulum.

Genes annotated directly (1):
- ttyh1 (tweety family member 1): is active in, IBA

Identifier: GO:0030868
Synonyms: SER membrane; smooth ER membrane
Parent terms: is a endoplasmic reticulum membrane; is a bounding membrane of organelle; part of smooth endoplasmic reticulum
